JHH-1
Homo sapiens, Harmonizome dataset Klijn et al., Nat. Biotechnol., 2015 Cell Line Gene Expression Profiles

cell line derived from liver (Cancer Cell Line Encyclopedia)

Set type: cell line
Association: gene-cell line associations by differential expression of gene across cell lines
Measurement: gene expression by RNA-seq

High expression (738):
ZSCAN5B, HMGCR, DMAC2, TLE1, MECOM, TMEM101, CDR2L, SNORD35A, LOC100506257, CCDC134, NEDD9, MFHAS1, LOC389906, LAMC1, ZBTB10, VWA1, TMEM52, KCNC4, FABP3, PAQR7, RIMKLB, TNFRSF10C, DDX52, TOR2A, SLC16A5,
ANO7, SKI, DAPK1, KIAA0513, OTUD1, FBXO8, ISYNA1, TMEM184B, ZDHHC7, GSK3A, ZNF628, PLXNB2, HM13, HIBADH, AGRN, B3GALT6, NMU, TNFRSF10D, EPS8L2, MYNN, NPAS1, ATRN, CDK11B, PTRH1, ZNF212,
PLD3, NT5C, DEPDC1B, PNKP, CAPS, ARHGAP29, AP2A2, POU5F1, SEMA3G, CEP44, BICDL3P, CCNE1, MTA3, LSM4, JUND, GGN, CHID1, HSPA2, DNAJB13, RECQL5, KCTD1, PRKCZ, SMIM5, LOC284023, C1orf159,
RAPGEF6, SDF4, SLC35F5, MTM1, PAX8, GALK1, PLCB4, FAAP20, PLIN4, PHLDA3, RNF215, MACROD2, TNFRSF18, ZNF444, INTS11, MDM2, CLEC16A, TUT7, SESTD1, BAX, GPRC5B, ELOVL7, BAIAP3, SSBP4, PORCN,
ELP3, CDK11A, KIF21A, TBC1D12, SSU72, PAPOLA, RABAC1, SOCS3, PPFIBP1, CASKIN2, RPS19, APOL1, EPS8L1, VCAN, GALNT11, GP6, NOS1AP, ANK3, COL4A2, CLSTN1, SYNRG, CERCAM, ATP11A, IQCN, LAMA5,
ZSCAN5A, FDXR, LOC100506504, KAZN, HSPG2, PTK7, NAT14, REX1BD, BCAM, EFNA5, GGA3, MOAP1, TCF20, MT1F, MAP3K10, LAMB1, NUDT18, OPHN1, WWTR1, PLEKHN1, KCTD17, CD151, SHANK3, GYS1, F11R,
AURKAIP1, C1orf226, KNDC1, GPX3, RNF144B, ADAM32, HYAL1, ABCC5, PDZD2, TSEN54, A4GALT, LZTS3, COL18A1, NID2, PUSL1, NOSIP, FHIP2B, SRGAP1, AP5B1, CYREN, FAM131A, MYADM, B4GALNT3, PLTP, LOC100131262,
MICALL1, SERTAD1, LDLRAD2, RHPN2, ZNF783, ZNF574, GDF11, AKT2, ITGB8, REXO4, SMC5-DT, REEP4, RASSF7, GGT7, RGS10, DNAJC14, PPP1R12C, SPON1, MYH14, MRPL20, SFXN2, MAGIX, SMURF1, TBL3, MXRA8,
VWA7, LOC148413, SCARNA27, LIMK2, CRELD2, CYB5R3, MINDY2, SHROOM3, RDH10, KPTN, UBA52, DRC1, PDIA4, NR4A1, EEF2K, IMPA2, SEMA4F, DDOST, ZNF784, PIDD1, PLIN5, ZNRF3, PRR5-ARHGAP8, PEF1, NOC2L,
FSCN2, SHKBP1, CNKSR3, FNDC3B, PHACTR2, EIF4E3, EVA1B, PTGS1, ANXA4, ANKRD33B, ELL, MINDY4, SYTL1, TRAFD1, WNK2, PLK3, GNAI1, CCAR2, UXS1, ALG12, ADCY9, TEAD4, CNOT3, PPP1R13B, CIC,
HSPA12A, PHF8, PGGHG, KLHL29, DQX1, LINC00963, PSAT1, SARS2, MTMR10, LOC100128077, FLJ45513, RAB5B, SLC17A7, SLC37A3, H3-3B, UBE2H, THSD1, BAIAP2L2, RHBDF2, APLP2, TPTE2P5, CLCF1, AHCY, TTC7A, SLC3A1,
YBX3, EPAS1, CCNT2-AS1, CD81, FKBP8, CYP2D7, SNAI1, PKP4, SLC39A14, GAREM1, PNMA1, ADAM11, MTG1, PERM1, LOC100505716, ZFPL1, FGF18, TMEM39B, MED25, RAB42, IBA57, ARFGEF1, PEDS1, TNNC1, EEF1A2,
PITPNM1, INMT-MINDY4, IL6R, IFI30, XYLT2, YDJC, RDH13, WDR91, MRPS7, CNOT11, FKRP, AJM1, SLC29A2, CNDP2, PUS7, KIZ, ARVCF, C2orf81, FGFR3, ORMDL2, CP, ZFAND5, SMKR1, PLAGL1, ZNF837,
ZDHHC24, USP46-DT, FBXO42, SGSH, SLC7A5, CLASRP, GLIS3, NIPSNAP1, FADS3, SIRAL2, SLC60A1, RNF185, RNASEH2C, RRP7BP, RAB24, SGK2, PROSER3, PLXNB1, DENND5B, WTIP, PSTPIP2, PRMT1, COQ8B, CDKN2AIP, ROBO3,
ADD3-AS1, DVL1, G6PC3, NADK, IPO4, FZD5, FAM171A2, NFKBID, TMEM198B, ERI3, SSC4D, IGF2BP2, SIK3, KXD1, SLC4A3, LEMD2, UBE2J2, LNPEP, DGCR2, CAPZA2, KDELR1, CLINT1, GRHPR, CATSPERG, MIB2,
DYNLT4, ANXA11, KIAA1217, TOMM5, KMT5C, CIMIP2B, NYAP1, IGFBP3, ABHD11, TMC4, LOC100507656, RALGAPA2, BAIAP2, MED20, HAUS5, PAQR6, GAA, MLXIPL, SLC25A30, CTU1, SDC4, SAMD11, ZNF787, PLA2G15, ATXN7L3B,
MTMR3, CCS, AKAP19, RING1, AGAP3, PYM1, NAT9, ZNF526, CYP2D6, ALDH16A1, CTXN1, LOC100506235, CHCHD10, HMGA1P8, NPC1L1, TET3, PSKH1, CCNL2, EFNB3, PRKCI, MDK, JMJD8, EGFL7, LLGL2, CRAMP1,
TEAD2, NUCB1, FAM3C, RNASET2, CENPBD2P, SCPEP1, SLC16A8, MGAT3, PLEKHM2, SLC5A4, LGR4, SNX2, TST, PDXDC2P, FIS1, EEF1E1, ERF, SPHK2, SFT2D3, CHKB, LDHD, SIRPB2, ELK4, DMKN, ACVR1B,
IQCK, FGFR4, FBXO24, FBXW4P1, CHST6, B9D2, DEGS1, SPRY1, SORBS3, GRID2IP, EP300, REP15, EEF1E1-BLOC1S5, RASL11B, SLC45A4, SAP30BP, RALY, EPPK1, RNF157-AS1, TSPAN10, TRABD, PICK1, MST1, SMIM13, ITGAV,
PAPLN, LMBR1, CRPPA, FUT4, TRAF7, SLC5A3, MBNL3, ACY1, TJP1, ZBTB5, JAG2, PES1, ANKRD31, ANO9, ADD3, GCC2, GJC1, ZNF880, CASZ1, KCTD11, MIDEAS, ADAMTSL5, LOC644762, ADCY6, SLC25A15,
TSPAN14, ZHX3, HYAL2, SELENOO, SLC26A2, TMEM168, ISOC2, ALG1L2, GRB7, AIF1L, OSER1, GPR146, GDF1, SLC29A3, MIR4701, BTBD3, MAPK12, PRR14L, TRIM28, AARS2, NEU1, RFX2, GLRX, AK7, CDK2AP2,
ZNF581, PPDPF, GRIN2D, MPST, P3H4, ZNG1B, M1AP, TMEM256, PPM1B, CERS1, SMPD4, RAPH1, PLAGL2, ABHD14A-ACY1, GREP1, MSRB1, SCAF1, SLC39A1, ZBTB17, HSPBP1, ACAD11, ID1, SOWAHC, TNNT1, BCR,
QSOX2, LINC01176, AKAP7, SLC25A1, JPT2, BICRA, HSPA5, SNX24, EML2, FIBP, PTP4A3, NECAB3, LRRC73, TAF10, PRODH, COLGALT1, BBC3, SNORD35B, APOL2, ADISSP, NCOA4, MAPK8IP3, PI4KA, MARK4, ACMSD,
WFDC21P, FAM234A, PPP1R3B, ACAP3, CREBBP, CRLF1, SLC25A39, NUDT14, USP33, LOC100130428, ATAD3A, PAK4, GRIN3B, KRABD3, PDLIM2, TOB2, RAPGEF3, B3GNT7, PLAG1, ADAMTS13, LENG9, HOMER1, MPV17L2, ATXN7L1, DNPH1,
CEP170B, PRR7, MT-TL1, STUB1, CEBPB, GNS, ZNF446, CDIP1, NCOA3, C12orf75, BCL2L12, SFT2D2, TIAM1, MAPK15, MKRN1, ODAD1, PPP6R2, GDF15, RPL23AP64, GSTP1, KCTD2, TAF4, DOCK6, PLOD1, ARMC7,
ZNF503, SIPA1, LOC389247, EGR1, VAV2, PEX10, MSI1, EMID1, MLF1, NR6A1, LOC692247, ARHGEF16, SQLE, LOC100287837, POFUT1, NPHP1, SLC44A1, STRN4, JMY, MOGS, CREG1, JOSD2, OAF, EPOP, DENND6B,
UNK, CHCHD7, LMNTD2, CCND3, SLC43A2, SFXN5, MEGF6, TRMT2A, PLEKHA7, UBAP1, BRD1, LAD1, MRPS6, PTPRS, ASS1, MELTF-AS1, LRRC56, INPP5J, NOTCH1, DOLK, KLC3, CCNG2, EBLN3P, FBF1, ANKS1A,
IGFBP7, LOC90834, RHOT2, NDUFAF8, ERLIN2, NOTUM, CENPT, AKAP5, GLMP, DIPK1B, NPRL3, TINAGL1, DMAP1, FBL, TMCC3, CDKL5, H6PD, SERINC5, SLC2A4, ARID3A, ECE1, FBRSL1, PDE4C, ANTKMT, SYNE4,
WFIKKN1, DNAAF3, MIR4749, CAMTA1, SNAPC4, MIR1281, CFAP157, TMEM201, NUTF2, ATF3, NPHP3-ACAD11, TBCB, CDK20, CHRD, SYNE2, MAFF, ACVR1C, PGS1, SMARCB1, PISD, CCDC13, PNPLA2, LAMP2, SLC2A4RG, LRFN1,
GCA, SLC35E2B, C1QTNF12, ZMYND8, SLC25A13, BIN3, SEMA4A, SLC30A1, F2RL1, SCARNA13, TAB1, IL17RA, SMARCD3

Low expression (831):
CUTALP, ALKBH2, ASB7, NT5C1B, PTGR3, ANKRD44, ANKRD34A, CDCP2, TPK1, TSHZ1, ZNF514, AMN1, S100PBP, HSD17B6, ADGRG4, TRIB3, PSMD5, ZNF436, LOC100270804, JADE2, DCUN1D4, CYB5R5, GOLGA1, LINC00847, MRPS11,
MTRFR, BLOC1S6, SUMO3, LINC00652, TRIM4, CCDC30, MPV17, PARP6, SLC16A13, CPEB2, HMGN4, MCUB, SAP30, ALDH3A2, SLC27A5, NIPAL3, WDR76, MEGF9, RCAN3, HCN3, INTS6, ZXDB, LRRC37BP1, PKLR, UQCRHL,
ABHD5, LINS1, CARD8, LINC00294, EFL1, ARR3, GARIN5A, ZFAND2A, UBB, STK39, GANC, MADD, LOC100294145, LINC01011, TRIM65, TLE5, RAP2C, AKAP11, SPAG7, UBE2L6, PSMG3, MESP1, LOC730098, RPA2, LOC100506985,
ZSCAN16-AS1, MRM2, CCNE2, RNY5, KLHL20, GAL3ST4, NFIA, TRIM69, SH3GLB1, AP2B1, BRAT1, PPP1R18, LRR1, EEIG2, SAP30L, DIPK2A, UMAD1, ABHD2, AKNA, VPS26C, MAN1C1, DIS3L, AKIRIN2, PTGER4, HSD17B12,
PDIK1L, HLA-DOB, CARD8-AS1, UNC45A, MAPRE2, PIK3R1, FANCI, LOC143188, ICE2, TRIM7, ATP11B, FREY1, PRSS53, FLOT1, LOC100507217, EMC10, SRP14-DT, PRC1-AS1, PLEKHA8P1, ZC3HAV1, MED10, UBL4A, BARD1, CD99, MTO1,
AIDA, GLI1, ZNF35, YWHAEP1, PLP2, WASHC3, MACIR, IRX5, TCEANC2, WASF1, MBTPS2, PHF19, TMEM169, NSUN3, ZNF280D, GDAP1, RPP25, ELOVL6, ARL13B, RAD1, TCAF2, GNRHR, KLHL25, ANG, FMO5,
NUDT6, SLC35D1, AIFM2, UQCRH, PROS1, OAS1, DPY19L1, PDCD4-AS1, FCMR, TRERF1, SMPDL3A, ARL13A, DCK, IL10RB-DT, POLG, FAM43A, TTLL7, ANKS1B, TRAF1, LOC728975, PTPN9, KLHL28, ARHGEF2, DLGAP1-AS2, PMS2CL,
USP38, YY2, BGLAP, USP13, RAB41, VPS33B, VTN, RNASE4, MYO1F, C1orf50, SSX2IP, TRPS1, NSD1, LINC02210, RELL2, SDCBP, ZNF827, C3orf38, CYP27B1, PPP3CA-DT, UBE2A, ZNF462, RNF34, MGST3, RNASEK,
PRC1, FTCDNL1, LOC100652758, FAAHP1, ACADM, IFNAR2, CERK, FAM111B, SEPTIN6, SANBR, JAK2, GDPGP1, ATP6V1A, CDK14, CEP57L1, GRB10, RMND1, NFIB, PARP16, DPP7, LOC646999, PGAP1, MTCP1, PPP4R1L, RNF113A,
SELENOS, PSPH, CMC4, VPS33A, SETDB2, NIPA1, CASP3, STAMBPL1, CDADC1, SMARCA2, DCAF13P3, PKIB, PPM1M, GAB3, THAP2, TMOD2, NBPF10, NUDT2, CIAO2A, LOC644794, PSMB8-AS1, RFX7, STX8, DR1, TMEM229B,
TMEM59, POLD3, SF3A3, APH1B, ABHD10, FAF1, AMIGO1, RAD18, ZXDA, LOC100507546, GHITM, RAD51L3-RFFL, UCN, PLRG1, CITED1, CALML4, IL16, APC2, RUMY2, TRAPPC6B, AVEN, BLTP3B, RIMOC1, SCAND2P, BHLHE41,
TRPM7, UCP2, PPP3CA, FHOD3, CLCC1, TOMM70, ATOH8, ZFYVE19, TTC19, NEK1, EAF1, FBXO3, EPM2A, LEO1, THAP6, CELF6, ATP8B5P, AP3S2, MLX, LRRC37B, MEX3B, PRSS27, DST, TAP1, JAKMIP3,
CDCA7L, TULP4, CYB5R4, TARS1, ANXA2R, KBTBD6, SLC2A1-DT, ZNF799, CRNDE, FZD1, CGAS, PDE8B, KCNMB4, APLN, SETD7, SLC35C1, NUDT1, THYN1, SERINC1, LOC401052, UBAP1L, CEP20, KIF9-AS1, PEX11A, ZNF219,
TEFM, DDIT4, EID3, OSTM1, ZNF442, MIS12, ZNF2, LAGE3, UBA6-DT, CNPPD1, NIF3L1, SYNJ1, RCCD1, FNDC8, LRRC27, TTC9C, IQGAP1, AP4E1, PLEKHA3, STPG1, LOC100506674, RWDD1, DHRS7, DORIP1, RASSF3,
ZNF443, SATB2, CNIH3, C1orf162, UPF3B, ZNF563, ABI2, TMEM109, PSMB9, FEM1B, GNRHR2, ZRANB2, NANP, WDR44, IPO8, RNU7-1, MYD88, CCDC93, THG1L, NAPG, CRAT, SYNE1, CRTC3, PARP8, RAB11A,
ERICH6, LOC100653061, RAB33B, ARL6, GK, GDAP2, RADX, MACO1, BNIPL, ATG12, PRR4, CAPZA1, PPP1R2, CFL1P1, AFG1L, GGPS1, MEIS2, MIR4667, LOC100506476, SAXO4, FBXO30, GTPBP1, ZMAT5, MRAP, LOC285819,
GLRX2, ZRANB2-AS1, PDCD7, UBA3, EML5, COX20, OXCT1, ZNF436-AS1, DOCK11, LINC00471, SMIM14, STX10, CHRNB2, KPNA3, ZNF710, MRPL46, LOC100130856, LCTL, TCEAL1, CAT, PHF7, COA8, AKIP1, ARPIN-AP3S2, GNPDA2,
FBXO9, PPIH, ARL4A, GAD1, DNAH11, TLE3, ATXN1, LOC100130987, MSRA, UBASH3B, HAUS2, KCNAB1, TMEM253, POLR2M, RETSAT, H2AZ1, TCFL5, VPS45, LRRC20, PMM1, PSMC3IP, EMC3-AS1, ZBTB14, PLIN2, ZWILCH,
KCTD14, TMEM45A, ZNF644, POLDIP2, KIAA1328, LYSMD2, CA14, PITPNC1, MBLAC1, TCP11L1, HMGN5, MIMS1, SAMD9L, ARL6IP5, DUSP19, CCDC162P, MFSD6, SHOX2, PCK2, WDFY2, ABHD6, ATG3, FGGY, GIPR, PCED1B,
IFI27, ZNF721, CABP7, NR2F1, OVGP1, GSTM1, OGFOD1, NKX3-1, AZI2, TNFSF4, TET2, SEC23A, EMC7, DPH3P1, ACOT9, RTCA, RAD51D, PLCL2, PEX12, GOLGA7B, CAP1, HECW2, NEDD4, CDKN2C, SERPINE3,
CISD2, C5orf34, ICAM3, ACYP1, BKGD, HLA-C, DTWD1, EIF3B, TFB1M, KTI12, GGNBP2, PSPN, RHOT1, TM2D3, SH3BGRL, ZNF654, CTSF, IFI27L2, SLC25A46, PDE5A, GNA12, FBXL17, SCFD2, PSMA5, EXTL2,
ABRACL, CA5B, UFL1, KDSR, SEPTIN8, LTK, MANEAL, SLC9A5, ERCC4, DNAJC8, SSPN, ZZZ3, SRP72, SLC23A3, CBR3, KIAA0825, CDCA8, LCORL, XIAP, KLF9, SLC26A4, VAPA, PRKAR1B, SEC22C, LRRC46,
DNAJC9-AS1, CMTR2, KLHL2, GCSHP3, CYP3A7, MORC3, RFFL, PARP4, CCDC50, ZNF830, MAD1L1, AGBL2, BOLA1, TXNDC15, C1QTNF3-AMACR, OPN3, LPCAT2, SUZ12P1, VPS29, GPSM2, RHBDD1, RIPK1, ADO, LNP1, TRANK1,
AP5Z1, TIPARP-AS1, AMACR, VESTAR, CHSY1, KPNA5, GNG5, CHD2, AP5M1, MINAR1, NGRN, UTP11, HEMK1, ZNF689, STAG1, CHLSN, GOSR1, DNAJB4, AMDHD1, PRIMPOL, CFAP410, APAF1, TEX22, CEP120, SIGMAR1,
CHML, BBS9, DCLRE1B, MANEA, SEC63, C1orf52, MOSPD2, SLC49A3, NAV3, RALA, IFNGR2, ST20-AS1, NEIL3, ATP6V0B, CYP3A5, IFT25, ZFYVE28, CADPS2, SRSF4, TRIP4, HCG27, HAUS1, SERINC4, UBR1, ZNHIT3,
AIRIM, TRNAU1AP, EIF1B, EMSY, RNASEH1-DT, DNAJC17, STOML1, SNIP1, KAT2B, TMEM126A, SMA4, FOXD2-AS1, HMG20A, TNKS2-DT, MCM2, PLGRKT, TIPARP, SYCP3, SNRNP40, ARPC5, ZNF708, RBM34, RFXAP, DOCK3, NOX1,
RHEBL1, DNAAF5, POC1B, EOLA1, CCDC174, TMEM116, UBA6, SARS1, ALKBH3, ST6GAL1, HYKK, DPY19L1P1, INO80D, PPIE, CFAP418, GTF3C3, ZNF304, LOC100506023, RPAP2, OLMALINC, NHLH1, OTUD6B, RCHY1, ECM1, TRIM62,
TNIK, C1orf56, CDC14A, CYP1B1, FAHD2B, RN7SL1, SPATS2, NBPF11, MDGA1, KMO, EPHA4, SCRN3, TRABD2A, BORCS6, RAB12, RAB28, TM4SF19-DYNLT2B, LRCH1, DNAJC24, COX10, PDE4D, TLE4, SEC22B, ZNF546, ALAS1,
ATP2A3, SYNC, STRIP2, LOC646778, MIR3605, NIBAN1, WIPI1, CIART, ZEB1, SEC11A, FBXO5, DCBLD1, UBE2J1, RNF6, LPAR6, AGAP2-AS1, ZSWIM3, ARL4C, CAPN3, TREX2, RAD51B, PXK, ARID1B, ARIH1, PCLO,
CSTF2T, SCLY, NDE1, LOC100294033, TRAPPC3, RRM2, PKM, NDUFS1, LRRK1, ACSS1, TCP1, RPA1, PKD1L1, PPM1L, CZIB, GRPEL2, ZNF846, MPP1, PLCD4, ANP32AP1, GOPC, RASA3, CDS2, FAAP24, MTRF1L,
AATF, RAVER2, QSER1, TRAPPC13, LOC643387, BRWD1, TICAM2, MOSPD1, FBXO36, CD14, ALDH1A3, NUFIP2, DDX20, CUTA, SOS2, KLF7, ANKRD53, DUSP4, MBOAT2, DEPDC1, RAB10, FCRLB, SPG21, RWDD2A, HSPA1L,
CPED1, KIAA1586, ERMARD, ABCA12, TTLL13, GRK5, MAN2A2, SF3B6, TLR9, NDC80, NEDD1, KNL1, C2orf69, C1GALT1, IQCE, ANKRD50, ARF2P, B3GNT9, RAMAC, MED31, SMAP2, MIER2, STC2, LAP3, EIF2S1,
HBS1L, MALT1, ACTR8, HIGD2A, CCNI2, CYCS, ZC3H12B, MCF2L2, SLC12A6, URB1, TAF9B, EMC9, ASF1A, ATP23, BLM, PAG1, MMS22L, ATP5PB, PHF21A, OTULIN, ITPRIP, CEMIP, CMPK1, MAML3, ZMYM1,
STAT5A, ANKEF1, PLCH1, NLRC5, MCEE, KCTD6
